Organism: Mus musculus
Source: miEAA, GO Annotations indirect mature

microRNAs (3):
- mmu-miR-345-3p
- mmu-miR-669d-5p
- mmu-miR-3473c

microRNA set: negative regulation of dendritic cell chemotaxis (GO:2000509)
